future tarsus
Mus musculus, Alliance of Genome Resources curated wild-type expression

Identifier: EMAPA:17735
Parent terms: part of foot mesenchyme
Child terms with annotated genes: talus pre-cartilage condensation (1)
Aspect: anatomical structure

Genes expressed here (13):
- 9530018H14Rik (RIKEN cDNA 9530018H14 gene): (TS21, RNA in situ) PMID:26633036
- Bmp2 (bone morphogenetic protein 2): (TS21, RT-PCR) PMID:20034107
- Bmp4 (bone morphogenetic protein 4): (TS21, RT-PCR) PMID:20034107
- Bmp6 (bone morphogenetic protein 6): (TS21, RT-PCR) PMID:20034107
- Bmp7 (bone morphogenetic protein 7): (TS21, RT-PCR) PMID:20034107
- Elk3 (ETS transcription factor ELK3): (TS22, RNA in situ) PMID:11287193
- Gas2 (growth arrest specific 2): (TS22, immunohistochemistry) PMID:10049561; (TS22, RNA in situ) PMID:10049561
- Gdf5 (growth differentiation factor 5): (TS21, RT-PCR) PMID:20034107; (TS21, RNA in situ) PMID:20034107
- Hoxa13 (homeobox A13): (TS22, knock-in reporter) PMID:20034107
- Hoxd9 (homeobox D9): (TS22, RNA in situ) PMID:2569970
- Pax1 (paired box 1): (TS22, RNA in situ) PMID:7607069
- Prdm16 (PR domain containing 16): (TS22, RNA in situ) PMID:19853285
- Sox9 (SRY (sex determining region Y)-box 9): (TS21, RT-PCR) PMID:20034107; (TS21, RNA in situ) PMID:20034107

Further genes annotated to more specific terms (1):
- Col2a1 (collagen, type II, alpha 1)
